GO term: adenosine kinase activity
Species: Schizosaccharomyces pombe
Database: Gene Ontology annotations
Description: Catalysis of the reaction: ATP + adenosine = ADP + AMP.
Identifier: GO:0004001
Synonyms: adenosine 5-phosphotransferase activity
Parent terms: is a nucleoside kinase activity
Aspect: molecular function
Evidence codes: IBA biological aspect of ancestor; IEA electronic annotation; ISS sequence or structural similarity

Genes annotated directly (1):
- ado1 (adenosine kinase): enables, IEA; ISS; IBA
